# stretch-activated, monoatomic cation-selective, calcium channel activity

Organism: Mus musculus
Source: Gene Ontology annotations
Aspect: molecular function
Evidence codes: IEA electronic annotation; ISO sequence orthology

Enables the transmembrane transfer of a calcium ion by a channel that opens in response to a mechanical stress in the form of stretching.

Genes annotated directly (1):
- Trpv4 (transient receptor potential cation channel, subfamily V, member 4): enables, IEA; ISO

Identifier: GO:0015275
Parent terms: is a calcium channel activity; is a mechanosensitive monoatomic cation channel activity
